# ETS2 (ETS proto-oncogene 2, transcription factor)

Organism: Homo sapiens
Source: ChEA3 tissue library, fibroblast
Content: genes co-expressed with the factor in samples of this tissue

Co-expressed genes (300):
BMP2, IL4R, LIF, ACSL4, TBX2, IL24, MMP10, PTGS2, PHLDA1, ZC3H12C, RIPOR3, SMOX, HGF, CXCL5, CXCL2, CXCL3, EYA4, RP1-229K20.5, HIPK2, ST3GAL1, CCL20, TNFRSF21, PLAT, SOCS3, ABCC4,
CSRNP1, PDK4, TCF21, ABCC1, NAMPT, LRRC8C, AMPD3, IER3, CSF2, MAP3K5, ITPRIP, PLEKHO1, ADCY8, FOXL1, TFPI2, DLL4, HYOU1, MGAT5, STC1, PPP1R15A, AGO2, ZNF697, APBA2, CXCL8, UBALD2,
PFKFB3, TRPA1, FAM107B, DUSP5, NRG1, MCL1, PANX1, NR4A2, PDIA4, OSGIN2, GABRR2, COL4A5, PTPN1, RASGRF2, HK2, OBSCN, SEMA3F, SPRY4, LTBP1, SLC35F3, IRAK2, ABHD17C, ERN1, SMURF1, DOCK4,
FMNL3, PHC2, PLAU, SLITRK6, VCP, ARHGEF28, GK, SPRY2, COL4A6, MAFG, ELFN2, TAP2, MCAM, ABHD2, NEO1, MAPKAPK2, DENND2A, PITX1, A2M, HSPA5, SLC7A2, GRK5, TNFAIP3, IL11, BCL2A1,
RP1-21O18.3, RBM17P4, PITPNM2, PTGS1, RAB43, RELN, TREM1, HPCAL1, QSOX1, RAP1BP2, RP1-69E11.3, FOXF1, SPSB1, LTBP4, TMEM158, RHOB, P3H2, SPATA13, ZC3H12A, SEMA6D, BCAR1, ITGA2, NPTX1, COL7A1, KIFC3,
IGF2R, UBR4, PTPRK, HS6ST1, RAI1, SLC25A25, AC002366.3, RPTOR, RP11-727A23.8, BTG1, DENND3, SH3BP1, MAFK, TRIB1, SLC25A29, SLC16A6, ACO1, THSD4, DRP2, ZRANB1, RNF145, SH3RF3, NEFH, IRF1, ERRFI1,
BDKRB2, PAG1, CLIP2, LPAR1, EPHA2, LRCH4, EPB41L2, USP36, AFAP1L2, GCLC, EGFR, SYVN1, DUSP6, LAMA1, STARD13, COL6A3, INA, ENTPD7, NFKBIZ, SHB, C2CD3, NFKB2, ATF3, MIDN, SDHDP2,
JUN, TP53BP2, TNIP1, ETS1, OGFRL1, CSF3, SF3A1, LIMD1, GNB3, CD274, CDH24, GAREM1, KLHL5, BHLHA15, BAZ2A, PVR, IL18R1, CALR, BEND3P2, PPP1R18, BRPF3, EPAS1, DNM2, C11orf96, MSN,
TOP1, RERE, SGIP1, PTDSS1, ZSWIM6, SFRP1, DCAF7, DDX42, SPRN, KDM6B, SLC2A13, TBX3, PALM2AKAP2, EFCC1, IL20, SHANK1, PDE5A, CANT1, CYGB, LAMB1, WLS, MYH9, CSNK1D, GEM, SVIL,
SLC26A6, ELK1, ZFHX3, PIM3, POU2F2, ZC3H7B, TOR4A, LRRC59, HGS, HNRNPK, PPP6R1, CH507-9B2.1, FAM20C, TMEM132A, ASB1, FILIP1L, KIF13B, PHRF1, NR4A3, ITGA3, PSMD3, CHST15, PIRT, KMT2D, SOX5,
PXDN, SLC39A14, RPL23AP23, LAMB3, KCNF1, PDE4D, CSGALNACT2, ABLIM3, NOTUM, RASA3, ZNF197, CCDC85C, EDC4, FAM219A, NFKBIA, SLC16A3, TRRAP, SND1, NPC1, WFS1, COL18A1, PRDM8, ICAM5, ERF, SIK2,
MTA2, ZFP36L1, SIPA1L3, HCAR2, TAMALIN, LEF1, PCDHGB1, SHC1, ZSWIM4, SHC3, NKD2, NOL6, GLIS3, CERK, CEBPB, ATP2A2, IL6, SPRED1, HAO1, HLA-E, TIPARP, PTBP1, TLNRD1, EFHD2, GRAMD1A
